Organism: Bos taurus
Source: Gene Ontology annotations
Aspect: molecular function
Evidence codes: IBA biological aspect of ancestor; IEA electronic annotation

Genes annotated directly: enables, IEA; IBA (13):
- SEMA3B
- SEMA3A
- SEMA3E
- SEMA5B
- SEMA6C
- SEMA3C
- SEMA6A
- SEMA4A
- SEMA6D
- SEMA5A
- SEMA3G
- SEMA4B
- SEMA4D

Genes annotated directly: enables, IEA (8):
SEMA3D, SEMA3F, SEMA4C, SEMA4F, SEMA4G, SEMA6B, SEMA7A, SH3BP1

GO term: semaphorin receptor binding
Binding to a semaphorin receptor.
Identifier: GO:0030215
Parent terms: is a signaling receptor binding
